immune dysregulation with immunodeficiency due to AIOLOS haploinsufficiency
Homo sapiens, GenCC gene-disease validity submissions

Identifier: MONDO:0979328

Genes (1):
- IKZF3 (IKAROS family zinc finger 3): supportive (autosomal recessive, Orphanet) PMID:38015619
